# cellular response to hydrogen sulfide

Organism: Homo sapiens
Source: Gene Ontology annotations
Aspect: biological process
Evidence codes: IDA direct assay; IEA electronic annotation

Any process that results in a change in state or activity of a cell (in terms of movement, secretion, enzyme production, gene expression, etc.) as a result of a hydrogen sulfide stimulus.

Genes annotated directly (3):
- KDR (kinase insert domain receptor): involved in, IDA PMID:26879375
- PRKN (parkin RBR E3 ubiquitin protein ligase): involved in, IEA
- PINK1 (PTEN induced kinase 1): involved in, IEA

Identifier: GO:1904881
Synonyms: cellular response to dihydridosulfur; cellular response to sulfane
Parent terms: is a cellular response to chemical stimulus; is a response to hydrogen sulfide
